Disease: kidney cancer
Species: Saccharomyces cerevisiae S288C
Database: Alliance of Genome Resources disease annotations
Description: A urinary system cancer that is located in the kidney.
Identifier: DOID:263
Synonyms: cancer of kidney; cancer of the kidney; kidney cancers; malignant neoplasm of kidney except pelvis; malignant tumour of kidney; renal cancer
Parent terms: is a urinary system cancer; is a Kidney Neoplasms
Child terms with annotated genes: nephroblastoma (16); childhood kidney cancer (2); renal carcinoma (72)
Evidence codes: IEA electronic annotation; IMP mutant phenotype; ISS sequence or structural similarity

Associated genes (5):
- RAS1 (Ras family GTPase RAS1): implicated via orthology, IEA based on Ras85D (Dme)
- POL2 (DNA polymerase epsilon catalytic subunit): implicated, IMP PMID:29352080; ISS based on POLE (Hsa) PMID:29352080
- RAS2 (Ras family GTPase RAS2): implicated via orthology, IEA based on Ras85D (Dme)
- SRO77 (putative Rab GTPase-binding protein SRO77): implicated via orthology, IEA based on l(2)gl (Dme)
- SRO7 (Rab GTPase-binding protein SRO7): implicated via orthology, IEA based on l(2)gl (Dme)

Further genes annotated to more specific terms (78):
ADE4, ADE6, ADP1, ALY1, ALY2, ATP4, ATP5, BCK1, CAK1, CDC14, CDC28, CLA4, CLB1, CLB2, CLB3, CLB4, CLB5, CLB6, CSR2, CYC8, DAL80, ECM21, EST2, FUS3, GAT1,
GIS1, GLR1, GTT2, GZF3, HNT2, IPL1, ISU1, ISU2, KSS1, LDB19, LST7, MET12, MET13, MLH1, MRL1, MSH2, NPL3, NPL6, OGG1, OLI1, PBS2, POL30, PRE3, RIM8, ROD1,
ROG3, RPH1, RSC1, RSC2, RSC8, SAS2, SCH9, SET2, SFH1, SGV1, SKM1, SNF5, SPO14, SSD1, STE20, STE6, STE7, SWI3, TEP1, TOP2, TOR1, TOR2, TRE2, URA2, VPS70,
VPS73, VVS1, YNK1
